spermatogenic failure 16
Drosophila melanogaster, Alliance of Genome Resources disease annotations

A male infertility due to acephalic spermatozoa that is characterized by autosomal recessive inheritance of acephalic spermatozoa that has material basis in mutation in the SUN5 gene on chromosome 20q11.

Identifier: DOID:0070184
Synonyms: SPGF16
Parent terms: is a autosomal recessive disease; is a male infertility due to acephalic spermatozoa
Evidence codes: IEA electronic annotation

Associated genes (1):
- spag4 (sperm-associated antigen 4): implicated via orthology, IEA based on SUN5 (Hsa)
